microRNA set: positive regulation of ubiquitin-specific protease activity (GO:2000158)
Species: Homo sapiens
Database: miEAA, GO Annotations indirect mature

microRNAs (37):
hsa-miR-190a-3p hsa-miR-25-3p hsa-miR-30a-5p hsa-miR-30b-5p hsa-miR-30c-5p hsa-miR-30d-5p hsa-miR-30e-5p hsa-miR-32-5p hsa-miR-329-3p hsa-miR-362-3p hsa-miR-363-3p hsa-miR-367-3p hsa-miR-3689d hsa-miR-377-5p hsa-miR-3941 hsa-miR-4468 hsa-miR-455-3p hsa-miR-4756-3p hsa-miR-4789-3p hsa-miR-4789-5p hsa-miR-500a-3p hsa-miR-5011-5p hsa-miR-5186 hsa-miR-603 hsa-miR-6083
hsa-miR-6086 hsa-miR-6134 hsa-miR-6499-3p hsa-miR-6516-5p hsa-miR-665 hsa-miR-6840-3p hsa-miR-6851-5p hsa-miR-6880-5p hsa-miR-7847-3p hsa-miR-8485 hsa-miR-92a-3p hsa-miR-92b-3p
